Transcription factor: PURA (purine rich element binding protein A)
Species: Homo sapiens
Database: ChEA3 tissue library, pancreas
Content: genes co-expressed with the factor in samples of this tissue

Co-expressed genes (300):
CCDC186 BRD10 ZBTB20 FRY MYCBP2 ZNF280D TNRC6B ITSN2 ZDHHC15 SECISBP2 TRIP11 NIPBL BBX CREBRF CDC42BPA ZC3H6 RNASEL ASH1L CEP104 TMOD2 ATRX CCSER2 ZNF397 CACNA1A SIDT1
ZNF33A EBF1 CACNA1D HMBOX1 NEK1 GOLGA4 CEP126 DAAM1 TRIM4 SPG11 ABHD18 ACACB GRK3 RSF1 TBCK CLOCK AK9 TNRC6C NAV1 NCOA1 EEA1 NSRP1 SCAPER PHC3 ITPR1
ZNF135 CYP4V2 IGIP MYO5A VPS13A KMT2C NUDT3 ZNF652 PPP1R9A APC AKAP9 SAMD12 PARP8 VPS53 ZNF37A KLHL3 KDM7A MPHOSPH8 PDE4DIP EYS NAIP KCNN3 BPTF MYOM1 PLA2G4C
MBD5 SNX29 DENND4A FER XRN1 ZFP14 KAT6B LDLRAD4 ENTPD1 PAK3 ZNF106 MAST3 MAGI2 SPIDR CA5B ZBTB25 RAB3C ERC1 CHD9 ARID1B DIAPH2 POLK VPS13B ZNF662 MTSS1
SMARCA2 PDZD2 ZMYM6 VPS13C AGO3 PHIP ARID5B TTC3 CEP112 HERC1 MYO9A FRRS1L MCTP2 NR3C2 BAZ2B PCLO ZNF441 UBN2 USP8 NSD3 MON2 EML6 CEP350 UNC79 SH3PXD2A
KIF3A HYCC2 PDS5B FMN1 CSRNP3 PHF3 NMNAT2 TDRD6 HELZ SOX6 GIGYF2 GTF2IRD2B MEF2A GPR155 DENND4C REV3L RAB2B N4BP2L2 BCLAF3 PGR PCF11 PWWP2A RUNX1T1 TCF4 ROCK1
AKT3 HYDIN2 ARHGEF12 CEP63 CALCOCO2 WDFY3 GRIK2 PHF20L1 ARID4A CCDC66 GPRIN3 EPB41L3 ZC3H13 NFIA ZNF827 SAMD3 GON4L MTMR7 INO80D SYT14 NPAS3 ZNF320 TMF1 ATXN2 ZNF585B
DUSP19 PPARA EZH1 FOXP2 TTC39B RASGRP1 AKAP11 STAT4 FOXN3 ENAM ZSWIM1 LCLAT1 IRAK4 JAKMIP2 EXOC3L2 CH17-472G23.4 KCNJ6 GABPB2 STXBP5 SP100 ANKRD12 EIF4E3 SCAF11 DOCK10 ZFP3
SETD2 ZNF264 FGD4 SYNE1 LRCH3 ANKRD17 CARF DST PPIP5K1 THAP6 ERCC4 AAK1 BDP1 SHE TTC17 TRIM38 A1CF PLCB4 BOD1L1 LDB2 EPS15 SATB1 IGSF6 AKAP13 ZBTB37
TIGIT GPATCH2L HIPK2 NFASC LNPEP SLTM BLOC1S6 RFTN2 WDR7 RUFY2 TRIM2 MAPK10 ERCC5 ZNF791 UTP14C LCORL SLC8A3 KCNC4 TTBK2 ARMCX4 LONRF2 CTA-246H3.8 ELAPOR1 SUZ12P1 MR1
NHLRC2 ST18 DISP1 LRRFIP1 MINDY1 ABCC9 ZNF382 ACTR3C ARHGEF9 DNAAF11 TSHZ2 ZNF462 RUFY3 APBA1 CNKSR3 PCM1 SPATA13 PATJ ANKRD36BP2 PRKN ZMAT1 ICA1L CBX7 PAPPA2 ELK4
ZKSCAN1 HOOK3 MAP1B GOLGA8N ATP8A1 DMXL2 CNOT4 JMJD1C RP11-1G11.2 SGSM1 TTC3P1 ARHGEF3 CACNB2 FRYL ZNF814 BLTP1 CATSPER2 MKRN5P DDI2 REPS2 TRIM22 DYNC2I1 ZSCAN30 SSBP2 ZNF292
